diphosphoinositol polyphosphate catabolic process
Mus musculus, Gene Ontology annotations

The chemical reactions and pathways resulting in the breakdown of a diphosphoinositol polyphosphate, 1,2,3,4,5,6-cyclohexanehexol with one or more diphosphate groups and multiple monophosphate groups attached.

Identifier: GO:0071544
Synonyms: diphosphoinositol polyphosphate breakdown; diphosphoinositol polyphosphate catabolism; diphosphoinositol polyphosphate degradation
Parent terms: is a diphosphoinositol polyphosphate metabolic process; is a inositol phosphate catabolic process
Aspect: biological process
Evidence codes: IBA biological aspect of ancestor; IEA electronic annotation; ISO sequence orthology; ISS sequence or structural similarity

Genes annotated directly (4):
- Nudt10 (nudix hydrolase 10): involved in, IBA
- Nudt4 (nudix hydrolase 4): involved in, IBA
- Nudt11 (nudix hydrolase 11): involved in, IBA
- Nudt3 (nudix hydrolase 3): involved in, ISS; IBA; IEA; ISO
